# ATF6-related retinopathy

Organism: Homo sapiens
Source: GenCC gene-disease validity submissions

Genes (1):
- ATF6 (activating transcription factor 6): definitive (autosomal recessive, ClinGen) PMID:26029869 PMID:26063662

Identifier: MONDO:0100447
